golgi apparatus
Homo sapiens, Harmonizome dataset COMPARTMENTS Experimental Protein Localization Evidence Scores

A compound membranous cytoplasmic organelle of eukaryotic cells, consisting of flattened, ribosome-free vesicles arranged in a more or less regular stack. The Golgi apparatus differs from the endoplasmic reticulum in often having slightly thicker membranes, appearing in sections as a characteristic shallow semicircle so that the convex side (cis or entry face) abuts the endoplasmic reticulum, secretory vesicles emerging from the concave side (trans or exit face). In vertebrate cells there is usually one such organelle, while in invertebrates and plants, where they are known usually as dictyosomes, there may be several scattered in the cytoplasm. The Golgi apparatus processes proteins produced on the ribosomes of the rough endoplasmic reticulum; such processing includes modification of the core oligosaccharides of glycoproteins, and the sorting and packaging of proteins for transport to a variety of cellular locations. Three different regions of the Golgi are now recognized both in terms of structure and function: cis, in the vicinity of the cis face, trans, in the vicinity of the trans face, and medial, lying between the cis and trans regions. (Gene Ontology, GO_0005794)

Set type: cellular component
Association: protein-cellular component associations by integrating evidence from experimental studies
Measurement: association by data aggregation

Genes (562):
GOLGB1, ZFPL1, GOLGA2, GORASP2, GOLM2, SDF4, GOLIM4, GOPC, TMEM87A, ARFGAP1, GPALPP1, COPE, KCNF1, OSBP, PDE8A, TMEM115, RASGRF1, FRMD5, LAMTOR1, PCMTD1, CHST12, GLG1, BSDC1, SYAP1, B2M,
TMF1, ANKRD40, ARFGAP2, TJAP1, MAN1A2, NUCB2, FAM3C, CCN2, SLC38A10, KASH5, ACBD3, WWC1, SCAMP2, PLEKHA3, B4GALT1, LMX1A, GOLGA3, RPL12, TMEM165, GCC1, TBC1D23, AKAP9, USO1, GOLGA4, GOLGA5,
ARFGEF1, GALNT2, ZNF287, EPS8, VAPB, SPATA31F1, GOLM1, SCML1, TGOLN2, PDXDC1, ACSL4, SEC14L5, GOLGA1, SLC1A5, JPH4, TANGO6, GLYR1, IFT74, H1-0, RIPOR1, PDIA5, PRICKLE2, INPPL1, PASK, SYDE1,
SMAP1, THAP2, SIK2, LAX1, BTN3A3, GRHL1, ZNF18, HAUS2, CD99, MIMS1, PRTFDC1, ABCC8, DNM2, FMNL3, FMNL2, SLC6A9, TMEM25, VWA5B2, ARID3A, BNIP2, NAB1, JAG1, AJUBA, DEPDC1B, CDH1,
GLCCI1, CYB5R2, TRAF3IP2, CRYL1, FBXO7, PNCK, KDM6A, MFAP3, SNAP25, FANCD2, SLC30A5, SLC30A7, SLC30A6, DRAM2, DENND5A, OLIG2, OLIG3, VAMP7, VAMP4, TMEM214, FBXW4, RPUSD1, C2orf80, USP53, ASCC3,
B3GALNT2, TACC1, TACC2, MDFIC, BHLHE40, UNC45A, ARHGEF11, ARSA, COL16A1, SLC16A2, USF1, TPD52, GBF1, RIMBP2, AKT3, PDLIM5, ZDHHC9, CDC123, GPR156, RAB1B, DCBLD2, MYRF, OCEL1, GAL, SPRY4,
EBAG9, TTN, ZNF106, FAM174C, IL17RD, CCDC146, OSBPL9, ACCS, GSKIP, TIAM2, DUSP10, CCDC68, SART1, MRPL55, WDTC1, GAK, GGCT, COG4, MINAR1, SAMD12, ARHGAP15, TEDC1, HID1, ARFIP2, TRIP11,
MSH6, COPA, PNPLA8, SLC35A2, ASIC4, MYO18A, CDKL3, ARPC2, AP3B2, AP3B1, SEMA3C, EAPP, CRACR2A, ZMYND8, ATP2B3, DLC1, ID1, DMKN, ALKBH5, ZMPSTE24, THOC3, GINS4, ADI1, SH3D19, CST3,
HSPA12B, CWF19L1, MARF1, UBN2, ZC3HAV1, GRAMD2B, ZNF527, GORAB, RCAN3, BEND3, HPS3, YIPF3, YIPF2, YIPF4, PI4KB, DPP7, CARNMT1, SF3B4, FRMD4A, CSK, KAT6A, BST2, SCAMP4, TSPAN9, HSPA6,
LIFR, CEP83, TMEM192, GCK, SNAPIN, AP1AR, COMMD9, BET1L, MAB21L4, ZDHHC17, ZDHHC13, PRKAG2, ARFGAP3, FEZ2, TENT4A, LRBA, PPP2R5C, HYI, SYNJ2, CDC6, PEX5, PEX6, RRAGA, MICAL2, ZRANB3,
KLF17, MBNL3, ZNF326, TALDO1, CRYZ, DNAJC5, RNF157, CDK5RAP3, NEO1, TCP11L1, CES2, SMPDL3B, CSDE1, MED13L, VPS41, RRAGB, PTPRF, PRKCD, RER1, PPIL6, CCDC91, ZNF576, SETDB1, GPATCH1, FAM174A,
BTBD8, DYM, CGNL1, ZNF25, RNPEP, COG3, SCYL3, DEPDC5, ING5, PTPRA, RC3H1, MBD1, ZNF280D, TRIM68, TRIT1, ARAP1, BICD2, CD44, CD47, FAR2, CD79B, CERT1, LRRC8C, COG6, ZNF140,
SCRN2, OAZ2, DVL2, ZNF622, APAF1, HOOK3, WDR41, ITM2B, KLF7, KLF5, NMT2, CCAR1, IER3IP1, CNKSR1, MTPAP, RPS6KB1, CCDC186, PHF7, KIF3B, DDI2, RFC1, CBX4, CBX1, KDF1, CPA2,
FASN, CD99L2, FAM20C, ARL2BP, RINT1, CNKSR2, QSOX2, EVA1C, ATP6V0A1, PODXL2, SLC38A12, KRT2, KRT7, SPTBN1, TFAP2A, GLB1, APOB, NUFIP2, CAV1, MANEA, GBA2, MPZL3, MANSC1, GALK1, KCNS3,
HSD17B13, HDAC5, SRCAP, ATP2C1, SYNC, MAN2A1, EDN1, DENND4B, APP, IGFBP7, NSUN6, OGFRL1, ARHGAP22, CPQ, IL18, ITGA5, LYSET, EFCAB13, EFCAB14, KCTD17, KCTD18, CHMP6, GPC6, RFC2, RAB27B,
CYP2D6, TRIM5, ARCN1, INTS11, NCOA7, RIN2, ZDHHC3, SLC36A4, CPEB4, PRKAR2B, PHACTR2, FBXL14, LRRC27, SGSM3, GGA2, PSMB3, FKBP14, CDC42EP1, TIMP1, ADCY6, C20orf96, FANCL, WWP1, PWP1, C6orf132,
TOM1L2, ARFRP1, PPHLN1, TRAPPC9, MRPL17, SNCG, SNCB, RNF125, RNF121, NBN, PTGR1, CEP112, BPNT2, MAML2, ZYG11B, PRUNE2, SYNGR2, UBAC1, RHBDD2, PROS1, NCKAP5L, CHST11, ZNF75D, PTHLH, ARL3,
ARL2, PIDD1, BROX, ABCB6, ITGA3, TM9SF3, CLEC2D, ITPRIPL2, POFUT4, RXRA, ABCA7, MIR3124, NCEH1, SPTB, STK33, CDR2, SPN, BEGAIN, XPA, DENND4C, CYREN, CARD19, ANKRD45, MED8, RUSF1,
SEC16A, FAM199X, ESD, TMEM184B, POLR1D, HOXB6, OSBPL11, TMED10, LTBR, SDC4, TXNDC15, EXOC7, SLC39A14, EVI5, TERF2, TIPIN, POLQ, ATP8B2, PFDN2, ACT, GCC2, CD68, ADAMTS20, GLIS3, SMIM7,
SREBF1, POLR3GL, PARP10, SPNS1, GTPBP4, TBC1D22A, CORO6, IL6ST, YIF1A, TBC1D5, GNAS, GPR107, LRRC63, LARP7, RUVBL1, NUDT18, STX8, STX3, STX5, STX6, CD74, IRX1, CMTM4, DNAJC28, ASH1L,
EXOSC7, SUN3, TNRC6A, IPO5, SHLD1, SLITRK5, POTEJ, POTEI, POTEF, ARMCX3, FUT8, STARD9, CALML4, C5orf15, GNG2, RASGEF1A, SMYD4, JHY, B4GALT3, ZMYND19, LIG1, TMEM181, SLC68A1, TAF7, HMOX1,
ARFGEF2, TMEM53, WDR77, ZNF532, FSTL1, HECW2, MEST, SLC19A2, RIOK3, HSD17B10, C17orf75, SYMPK, FLNB, SLC35E1, KLHL20, SGMS1, JAM3, COPB1, COPB2, TMEM87B, NTAN1, TTC33, ZC3H3, COMTD1, RPRD1A,
CIAO1, EPN2, ZBED5, SCAND3, CGN, SREK1IP1, SYTL2, NCKAP5, CDC25A, LRIG2, IFNE, NXN
